# TG(22:5(4Z,7Z,10Z,13Z,16Z)/20:1(11Z)/22:5(4Z,7Z,10Z,13Z,16Z))

Organism: Homo sapiens
Source: Harmonizome dataset HMDB Metabolites of Enzymes
Set type: metabolite
Association: protein-metabolite associations by manual literature curation
Measurement: association by literature curation

Genes (34):
- CEL (carboxyl ester lipase)
- MGLL (monoglyceride lipase)
- MTTP (microsomal triglyceride transfer protein)
- PNPLA3 (patatin like domain 3, 1-acylglycerol-3-phosphate O-acyltransferase)
- APOA4 (apolipoprotein A4)
- CETP (cholesteryl ester transfer protein)
- APOC3 (apolipoprotein C3)
- PNLIPRP2 (pancreatic lipase related protein 2 (gene/pseudogene))
- APOE (apolipoprotein E)
- MOGAT2 (monoacylglycerol O-acyltransferase 2)
- LIPA (lipase A, lysosomal acid type)
- CD36 (CD36 molecule (CD36 blood group))
- CPT2 (carnitine palmitoyltransferase 2)
- CPT1A (carnitine palmitoyltransferase 1A)
- SLC27A1 (solute carrier family 27 member 1)
- DGAT1 (diacylglycerol O-acyltransferase 1)
- LIPC (lipase C, hepatic type)
- CPT1B (carnitine palmitoyltransferase 1B)
- PLB1 (phospholipase B1)
- PNLIP (pancreatic lipase)
- APOA5 (apolipoprotein A5)
- PNLIPRP1 (pancreatic lipase related protein 1)
- LPL (lipoprotein lipase)
- MOGAT3 (monoacylglycerol O-acyltransferase 3)
- APOA1 (apolipoprotein A1)
- CES1 (carboxylesterase 1)
- MOGAT1 (monoacylglycerol O-acyltransferase 1)
- LIPG (lipase G, endothelial type)
- APOB (apolipoprotein B)
- P4HB (prolyl 4-hydroxylase subunit beta)
- PNPLA4 (patatin like domain 4, phospholipase and triacylglycerol lipase)
- LIPF (lipase F, gastric type)
- DGAT2 (diacylglycerol O-acyltransferase 2)
- LIPE (lipase E, hormone sensitive type)

Link: http://www.hmdb.ca/metabolites/HMDB54997
